Mast-Cell Sarcoma
Homo sapiens, DisGeNET, all sources

UMLS: C0036221
Class: Neoplastic Process

Score below 0.1, mostly text-mined (27):
- TWIST1 (twist family bHLH transcription factor 1)
- KIT (KIT proto-oncogene, receptor tyrosine kinase)
- SOD2 (superoxide dismutase 2)
- REM1 (RRAD and GEM like GTPase 1)
- ASL (argininosuccinate lyase)
- OPN1SW (opsin 1, short wave sensitive)
- CAT (catalase)
- CCKBR (cholecystokinin B receptor)
- TNFRSF8 (TNF receptor superfamily member 8)
- COL17A1 (collagen type XVII alpha 1 chain)
- CYP2D6 (cytochrome P450 family 2 subfamily D member 6 (gene/pseudogene))
- CYP24A1 (cytochrome P450 family 24 subfamily A member 1)
- IFNA6 (interferon alpha 6)
- IL4R (interleukin 4 receptor)
- LAD1 (ladinin 1)
- CXCL9 (C-X-C motif chemokine ligand 9)
- NOS1 (nitric oxide synthase 1)
- NOS2 (nitric oxide synthase 2)
- PODXL (podocalyxin like)
- PVR (PVR cell adhesion molecule)
- CCL11 (C-C motif chemokine ligand 11)
- CXCL11 (C-X-C motif chemokine ligand 11)
- VDR (vitamin D receptor)
- TPSD1 (tryptase delta 1)
- BACE1 (beta-secretase 1)
- FBXO42 (F-box protein 42)
- LOC107987479 (cytochrome P450 2D6)
